Organism: Homo sapiens
Source: ChEA3 tissue library, endocrine glands
Content: genes co-expressed with the factor in samples of this tissue

Co-expressed genes (300):
RGS17, WDPCP, LRCH3, MPV17L, ZNF529, CYSLTR1, OPHN1, HERC2P8, HERC2P5, KLRD1, IPO5P1, ZNF8, CDKL5, NOL9, IRGQ, CHRNA5, LRRC57, SLC60A2, SLC9A4, MCM8, SLC36A3, MTBP, TTLL7, HAS2, CEP89,
ZNF506, ZNF562, GS1-184P14.2, P2RX5-TAX1BP3, FTO, CTC-281F24.3, SHISA9, ACSM2B, HELB, NMNAT1, FFAR2, XIAP, ZNF880, RBM48, DDX55, GSG1, THAP9, RP11-169L17.3, NR1I3, UBE3D, QPCTL, AGO3, TRMT10B, ZNF791, DDIAS,
RP11-51O6.1, CDYL, IGHVII-30-43, PAEP, NBEAP1, ZBTB37, CYP2B6, DFFA, TTC34, CDH18, ZNF157, MNS1, C12orf43, KHDC1, CEP112, STAG3L5P, CCDC125, FANCC, UBR1, C5AR1, ZNF260, KLHL6, ZSCAN25, ZC3H12D, NUP155,
CDKAL1, CORO2A, PARP11, VWA5B1, ZNF814, ALOX12P2, ZNF268, SCAI, CLSPN, ITGB3BP, DDX50P1, EIF4BP2, WFDC8, KLF8, RP11-603K19.1, FTH1P23, AACS, TMEM45A, FBXL20, HCN1, RP11-510I6.2, ADAM3A, CRYBB2P1, PPIL3, RPL12P26,
NUP43, ZNF850, FUT8, AC005077.7, TYW2, TMEM119, RPL7P23, FAM221A, RNF121, RP11-465I4.3, NPHS2, ZBTB8B, FBXW12, ZNF665, HEATR5B, HNRNPA1P54, RPL12P7, SFXN1, EIF2AK2, ZNF28, C1orf146, AC005740.3, ATP8B5P, PLPPR4, KLHDC8B,
NIFKP4, RPL31P50, MICB, CATSPERB, SLC44A5, FAM228B, UGT1A1, ISLR2, RP11-331G2.6, NR2E1, MALRD1, S1PR2, MALT1, CCDC150, RPL7P9, HYKK, PRR7, NTAN1, DENND4A, CIBAR1P2, ZC3H8, CEP76, ZNF37BP, NCF4, BRWD1,
NAPG, GTF2H2, CFAP206, TIAM2, KNTC1, FAR2P3, DNHD1, BRIP1, NUDT21, GRM6, GALNTL5, EIF3EP2, ZC3H11D, ING2, DNAH17, EBPL, SLC16A12, SPN, FEM1A, GUSBP3, CEP152, ZNF347, RPP21, DDX10, FAM227B,
STRN, RNASEK-C17orf49, NPM3, ZNF121, ASB3, ZNF264, CCL15, PIAS2, ATP6V0A2, DCLRE1C, IHO1, ZNF417, ZNF570, RP11-646D13.1, RPAP2, MGA, AGMO, ANKS3, NAGK, ZNF93, LRRK1, CENPL, RPL10P3, TTC28, CIART,
AC009237.8, DTD2, WDR59, GPR82, PNLIPRP1, KIAA1210, PLAC9, NCBP3, RNF24, RPP14, SERAC1, FAM241A, DSTNP2, SLIRP-OT1, MED15P9, HYPK, FMN1, NALCN, GPR137C, PLPPR2, BST1, NABP1, MNT, GSTO2, ZNF253,
TTLL9, TECRP1, AFG2A, ABHD18, OR51Q1, AC136289.1, PARPBP, C15orf40, BCAS1, NAV3, ELK4, FAM27E3, MBD5, ACOXL, ZFP30, KIAA1328, BCORP1, ZNF445, ADAMTSL3, AC007679.1, CYB5R5, BLOC1S6, EMC1, MIDEAS, HSD17B7,
TMEM161B, IGFL4, XKR4, LRRIQ1, ZNF674, ANKRD36, RPL34P31, CTDSPL2, SAG, BKGD, RBM28, TCEANC2, EFCAB3, SLC8B1, APBA2, PUS7L, MS4A7, CDH7, SLC30A7, DRC9, CSPG4P12, ZNF556, ZNF419, FAF1, OR8Q1P,
HEMGN, SCIMP, GREM1, HACE1, IQANK1, RP11-805L22.2, APOL4, ASTN2, TRIM38, FAM86DP, PCLAF, RP11-24B13.2, BCDIN3D, ACVR2B, HLA-V, SRGAP3, PAN3, SMAD2, CYP3A5, TUBGCP4, PFAS, OR8X1P, AL354828.2, FLACC1, SNX11

Transcription factor: ZNF587 (zinc finger protein 587)
